alveolar echinococcosis
Mus musculus, Alliance of Genome Resources disease annotations

An echinococcosis that is caused by the larvae of Echinococcus multilocularis affecting the liver as a slow growing, destructive tumor, with abdominal pain, biliary obstruction, and occasionally metastatic lesions into the lungs and brain.

Identifier: DOID:12148
Synonyms: alveolococcosis; multilocular hydatid; small fox tapeworm
Parent terms: is a echinococcosis; is a liver disease; is a lung disease; is a Hepatic Echinococcosis; is a brain disease
Evidence codes: IEA electronic annotation

Associated genes (5):
- Tlr2 (toll-like receptor 2): marker via orthology, IEA based on TLR2 (Hsa)
- H2-Ab1 (histocompatibility 2, class II antigen A, beta 1): implicated via orthology, IEA based on HLA-DQB1 (Hsa)
- H2-Eb2 (histocompatibility 2, class II antigen E beta2): implicated via orthology, IEA based on HLA-DRB1 (Hsa)
- Timd4 (T cell immunoglobulin and mucin domain containing 4): marker via orthology, IEA based on TIMD4 (Hsa)
- H2-Eb1 (histocompatibility 2, class II antigen E beta): implicated via orthology, IEA based on HLA-DRB1 (Hsa)
